# damaged DNA binding

Organism: Escherichia coli K-12
Source: Gene Ontology annotations
Aspect: molecular function
Evidence codes: IBA biological aspect of ancestor; IDA direct assay; IEA electronic annotation; IPI physical interaction; NAS non-traceable author statement

Binding to damaged DNA.

Genes annotated directly (4):
- mutM (DNA-formamidopyrimidine glycosylase): enables, IDA PMID:10862773; IEA
- nei (endonuclease VIII): enables, IDA PMID:10862773; IDA PMID:11847126; IDA PMID:17002303; IEA
- phr (deoxyribodipyrimidine photolyase): enables, IDA PMID:3539939
- ybaZ (DNA base-flipping protein): enables, IDA PMID:16027108; IBA

Genes annotated directly: enables, IEA (6):
- dinB (DNA polymerase IV)
- mfd (transcription-repair coupling factor)
- mutS (DNA mismatch repair protein MutS)
- radA (DNA recombination protein)
- recA (DNA recombination/repair protein RecA)
- umuC (DNA polymerase V catalytic protein)

Complexes and other annotated entities (5):
- UvrBC excinuclease repair complex: enables, IDA PMID:10671556
- UvrAB DNA damage sensor complex: enables, IDA PMID:12145219
- TRCF-UvrA complex: enables, NAS PMID:22331906
- UvrB pre-incision complex: enables, IDA PMID:12145219
- Exodeoxyribonuclease V complex: enables, IPI PMID:16126227

Further genes annotated to more specific terms (3):
mutY yedK alkA

Identifier: GO:0003684
Parent terms: is a DNA binding
Child terms with annotated genes: alkylated DNA binding (1); oxidized DNA binding (1); DNA-(abasic site) binding (1)
